Organism: Caenorhabditis elegans
Source: WormEnrichr library GO Biological Process GeneRIF Predicted zscore
Set type: genes predicted for the term from their co-expression with genes already linked to it

Genes (200):
smc-4, ptr-2, cpb-3, sqv-5, B0511.12, npp-7, puf-11, R119.1, sel-11, vbh-1, rad-54.L, F31F6.2, maco-1, mex-5, lat-1, tbc-20, snrp-200, C32D5.10, cmtr-1, ppm-1.D, larp-5, acs-13, unc-71, cyld-1, mrp-7,
nfx-1, algn-9, dock-11, uba-1, ZK688.5, taf-6.2, cgh-1, fcho-1, F31F6.1, K12D12.5, wdr-20, csk-1, W04A8.6, oops-1, C27D9.1, phac-1, M106.2, mtm-10, mbk-2, max-2, ubxn-3, puf-5, ced-3, F45F2.10, lin-36,
inpp-4B, puf-3, gla-3, rbm-26, clk-2, ptc-1, M01B12.4, chc-1, C10G11.6, Y56A3A.16, sel-5, pdzd-8, sur-2, bris-1, Y48G1C.8, gld-4, F19B10.5, npp-9, rmh-1, sumv-1, gld-2, zif-1, pqn-87, vab-1, Y50D7A.8,
cbd-1, lin-23, egl-27, gld-1, puf-8, cdc-48.1, set-14, dhhc-8, F59A3.2, pqn-59, wip-1, ttc-17, R07B7.2, sam-10, par-3, Y57A10A.31, Y73B3A.1, spn-4, tmem-131, nhl-2, T11G6.5, zyg-9, vacl-14, wnk-1, daz-1,
hrpu-1, Y55B1AR.2, mel-28, lin-45, cip-2A, mex-1, larp-1, attf-3, mrck-1, rab-11.1, F56C9.3, let-711, parp-1, pod-1, viln-1, gpa-16, egg-3, F26F2.7, zfp-1, C01F1.6, cnk-1, smc-6, T24D1.3, abi-1, Y59A8B.21,
spe-39, bltp-2, ima-2, dagl-2, cpb-1, fzr-1, npp-14, hpo-40, deps-1, gls-1, mel-11, cpg-1, M03C11.3, M04F3.5, F13B12.6, zipt-7.1, ing-3, rin-1, rsa-2, C50E3.5, sec-16A.1, egg-6, C50F2.2, usp-48, wee-1.3,
Y41D4B.4, sup-17, rnp-8, mrp-4, kin-4, gtbp-1, zyg-8, mask-1, wago-1, scc-3, pis-1, num-1, F41H10.3, bath-40, ZK809.5, F55A11.7, gsox-1, pup-2, srgp-1, gex-3, ama-1, pqn-20, cye-1, vps-35, tol-1,
rga-4, unc-60, R06C7.2, spk-1, slmp-1, Y65A5A.2, tsct-2, F53C11.5, nos-3, mip-2, him-1, dna-2, wve-1, hrde-1, ani-2, D1044.6, unc-40, let-526, efa-6, acs-4, oma-2, lotr-1, T19B4.5, gfat-1, dog-1

Gene set: regulation of cell size (GO:0008361)
